hsa-miR-513a-5p
Homo sapiens, DIANA-TarBase v9

Targets supported by HITS-CLIP (4):
PTPRJ, SOWAHC, MYCBP2, LDHA

Targets supported by Luciferase Reporter Assay (1):
GNG13

Targets supported by PAR-CLIP (144):
- ABCC3 (ATP binding cassette subfamily C member 3)
- ABITRAM (actin binding transcription modulator)
- AGPAT1 (1-acylglycerol-3-phosphate O-acyltransferase 1)
- ALG9 (ALG9 alpha-1,2-mannosyltransferase)
- AP1G1 (adaptor related protein complex 1 subunit gamma 1)
- APPBP2 (amyloid beta precursor protein binding protein 2)
- AQP11 (aquaporin 11)
- ARL4C (ARF like GTPase 4C)
- ARL8B (ARF like GTPase 8B)
- ATF7IP2 (activating transcription factor 7 interacting protein 2)
- BAZ2A (bromodomain adjacent to zinc finger domain 2A)
- BLCAP (BLCAP apoptosis inducing factor)
- BRAF (B-Raf proto-oncogene, serine/threonine kinase)
- BRPF3 (bromodomain and PHD finger containing 3)
- C5orf22 (chromosome 5 open reading frame 22)
- CACNA1I (calcium voltage-gated channel subunit alpha1 I)
- CCNG1 (cyclin G1)
- CCNK (cyclin K)
- CDC42 (cell division cycle 42)
- CDC50A (cell division cycle 50 P4-ATPase accessory subunit A)
- CDH8 (cadherin 8)
- CHMP3 (charged multivesicular body protein 3)
- CLTC (clathrin heavy chain)
- DCAF1 (DDB1 and CUL4 associated factor 1)
- DCAF7 (DDB1 and CUL4 associated factor 7)
- DDHD1 (DDHD domain containing 1)
- DDX17 (DEAD-box helicase 17)
- DDX23 (DEAD-box helicase 23)
- DDX24 (DEAD-box helicase 24)
- DHX40 (DEAH-box helicase 40)
- DMBT1 (deleted in malignant brain tumors 1)
- DYRK1A (dual specificity tyrosine phosphorylation regulated kinase 1A)
- EIF2AK4 (eukaryotic translation initiation factor 2 alpha kinase 4)
- EIF3M (eukaryotic translation initiation factor 3 subunit M)
- EPS8 (EGFR pathway substrate 8, signaling adaptor)
- EZH2 (enhancer of zeste 2 polycomb repressive complex 2 subunit)
- FAM133B (family with sequence similarity 133 member B)
- FASTKD1 (FASTK mitochondrial RNA regulator 1)
- FBXL4 (F-box and leucine rich repeat protein 4)
- FBXO3 (F-box protein 3)
- FGD4 (FYVE, RhoGEF and PH domain containing 4)
- FOXP2 (forkhead box P2)
- GAB1 (GRB2 associated binding protein 1)
- GAPT (GRB2 binding adaptor protein, transmembrane)
- GMFB (glia maturation factor beta)
- GNA13 (G protein subunit alpha 13)
- GPI (glucose-6-phosphate isomerase)
- GRB2 (growth factor receptor bound protein 2)
- GRID2IP (Grid2 interacting protein)
- H2AZ1 (H2A.Z variant histone 1)
- H2BC11 (H2B clustered histone 11)
- HIC2 (HIC ZBTB transcriptional repressor 2)
- HIPK2 (homeodomain interacting protein kinase 2)
- HIST2H2AA3
- HYCC1 (hyccin PI4KA lipid kinase complex subunit 1)
- IST1 (IST1 factor associated with ESCRT-III)
- KDELR1 (KDEL endoplasmic reticulum protein retention receptor 1)
- KDELR2 (KDEL endoplasmic reticulum protein retention receptor 2)
- KICS2 (KICSTOR subunit 2)
- KLHL11 (kelch like family member 11)
- KLHL9 (kelch like family member 9)
- KPNA2 (karyopherin subunit alpha 2)
- LCOR (ligand dependent nuclear receptor corepressor)
- LDLR (low density lipoprotein receptor)
- LIMK1 (LIM domain kinase 1)
- LNPEP (leucyl and cystinyl aminopeptidase)
- LONRF1 (LON peptidase N-terminal domain and ring finger 1)
- LYSMD3 (LysM domain containing 3)
- MAP3K5 (mitogen-activated protein kinase kinase kinase 5)
- MAPK1 (mitogen-activated protein kinase 1)
- MARS1 (methionyl-tRNA synthetase 1)
- MCL1 (MCL1 apoptosis regulator, BCL2 family member)
- MDH2 (malate dehydrogenase 2)
- MED16 (mediator complex subunit 16)
- MED28 (mediator complex subunit 28)
- MEF2D (myocyte enhancer factor 2D)
- MFAP1 (microfibril associated protein 1)
- MGAT4A (alpha-1,3-mannosyl-glycoprotein 4-beta-N-acetylglucosaminyltransferase A)
- MIER3 (MIER family member 3)
- NDRG4 (NDRG family member 4)
- NFKBIA (NFKB inhibitor alpha)
- NOB1 (NIN1 (RPN12) binding protein 1 homolog)
- NR3C1 (nuclear receptor subfamily 3 group C member 1)
- NUP155 (nucleoporin 155)
- PA2G4 (proliferation-associated 2G4)
- PABPN1 (poly(A) binding protein nuclear 1)
- PCF11 (PCF11 cleavage and polyadenylation factor subunit)
- PFAS (phosphoribosylformylglycinamidine synthase)
- PLEKHB2 (pleckstrin homology domain containing B2)
- POLR1D (RNA polymerase I and III subunit D)
- PPHLN1 (periphilin 1)
- PRKACB (protein kinase cAMP-activated catalytic subunit beta)
- PRPF8 (pre-mRNA processing factor 8)
- PRR14L (proline rich 14 like)
- PSMB2 (proteasome 20S subunit beta 2)
- PTBP3 (polypyrimidine tract binding protein 3)
- PTGDR (prostaglandin D2 receptor)
- PTGFRN (prostaglandin F2 receptor inhibitor)
- PURA (purine rich element binding protein A)
- RAB21 (RAB21, member RAS oncogene family)
- RC3H2 (ring finger and CCCH-type domains 2)
- REEP3 (receptor accessory protein 3)
- RICTOR (RPTOR independent companion of MTOR complex 2)
- RNF11 (ring finger protein 11)
- RORA (RAR related orphan receptor A)
- RPA1 (replication protein A1)
- RPL37A (ribosomal protein L37a)
- RSBN1 (round spermatid basic protein 1)
- RSF1 (remodeling and spacing factor 1)
- RYBP (RING1 and YY1 binding protein)
- SCOC (short coiled-coil protein)
- SERP1 (stress associated endoplasmic reticulum protein 1)
- SETD1B (SET domain containing 1B, histone lysine methyltransferase)
- SF3B3 (splicing factor 3b subunit 3)
- SH3BGRL2 (SH3 domain binding glutamate rich protein like 2)
- SLC25A3 (solute carrier family 25 member 3)
- SLC49A4 (solute carrier family 49 member 4)
- SMAD5 (SMAD family member 5)
- SMG7 (SMG7 nonsense mediated mRNA decay factor)
- SNN (stannin)
- SNRK (SNF related kinase)
- SPHKAP (SPHK1 interactor, AKAP domain containing)
- SRSF1 (serine and arginine rich splicing factor 1)
- STK40 (serine/threonine kinase 40)
- SUPT6H (SPT6 homolog, histone chaperone and transcription elongation factor)
- TBL1XR1 (TBL1X/Y related 1)
- TMCC1 (transmembrane and coiled-coil domain family 1)
- TMEM41A (transmembrane protein 41A)
- TNFRSF10B (TNF receptor superfamily member 10b)
- TNRC6A (trinucleotide repeat containing adaptor 6A)
- TNRC6B (trinucleotide repeat containing adaptor 6B)
- TNRC6C (trinucleotide repeat containing adaptor 6C)
- TOP2B (DNA topoisomerase II beta)
- TPR (translocated promoter region, nuclear basket protein)
- TPX2 (TPX2 microtubule nucleation factor)
- TRIM23 (tripartite motif containing 23)
- TSC1 (TSC complex subunit 1)
- TTF2 (transcription termination factor 2)
- UBP1 (upstream binding protein 1)
- UGCG (UDP-glucose ceramide glucosyltransferase)
- XPO6 (exportin 6)
- ZNF281 (zinc finger protein 281)
- ZNF529 (zinc finger protein 529)
- ZNF800 (zinc finger protein 800)

Targets supported by PAR-CLIP, qCLASH (1):
- LTA4H (leukotriene A4 hydrolase)

Targets supported by qCLASH (1):
- GNAS (GNAS complex locus)
